Organism: Xenopus laevis
Source: Gene Ontology annotations
Aspect: biological process
Evidence codes: IEA electronic annotation

Genes annotated directly (2):
- lzts2.L (leucine zipper, putative tumor suppressor 2 L homeolog): acts upstream of or within, IEA
- lzts2.S (leucine zipper, putative tumor suppressor 2 S homeolog): acts upstream of or within, IEA

Further genes annotated to more specific terms (2):
aurkb.L, aurkb.S

GO term: spindle midzone assembly
The cell cycle process in which aggregation, arrangement and bonding together of a set of components to form the spindle midzone. The spindle midzone is the area in the center of the spindle where the spindle microtubules from opposite poles overlap.
Identifier: GO:0051255
Synonyms: spindle midzone biogenesis; spindle midzone biosynthesis; spindle midzone formation
Parent terms: is a microtubule-based process; is a cell cycle process; is a cellular component assembly; part of spindle assembly
Child terms with annotated genes: mitotic spindle midzone assembly (2)
